# MP_RIGHT_ATRIAL_ISOMERISM

Organism: Mus musculus
Source: MSigDB 2026.2.Mm, Mammalian Phenotype Ontology

anomaly in the asymmetry of the cardiac atria such that atria on both the left and right side have the morphology normally seen on the right side of the body

Members (13):
Tbc1d32, Acvr2b, Nkx2-5, Dnah5, Zic2, Megf8, Dnaaf4, Pitx2, Anks6, Ccdc39, Cited2, Nodal, Dnah11

Exact source: MP:0006061
